Organism: Xenopus laevis
Source: Gene Ontology annotations
Aspect: molecular function
Evidence codes: IEA electronic annotation; ISS sequence or structural similarity

Genes annotated directly (1):
- ogfod1.L (2-oxoglutarate and iron dependent oxygenase domain containing 1 L homeolog): enables, ISS; IEA

Further genes annotated to more specific terms (14):
- egln3.L (egl-9 family hypoxia-inducible factor 3 L homeolog)
- p3h2.L (prolyl 3-hydroxylase 2 L homeolog)
- p4htm.S (prolyl 4-hydroxylase, transmembrane (endoplasmic reticulum) S homeolog)
- p4ha2.S (prolyl 4-hydroxylase, alpha polypeptide 2 S homeolog)
- p3h2.S (prolyl 3-hydroxylase 2 S homeolog)
- egln3.S (egl-9 family hypoxia-inducible factor 3 S homeolog)
- p4htm.L (prolyl 4-hydroxylase, transmembrane (endoplasmic reticulum) L homeolog)
- p4ha2.L (prolyl 4-hydroxylase, alpha polypeptide 2 L homeolog)
- p3h3.S (prolyl 3-hydroxylase 3 S homeolog)
- egln1.S (egl-9 family hypoxia-inducible factor 1 S homeolog)
- p4ha1.L (prolyl 4-hydroxylase, alpha polypeptide 1 L homeolog)
- p4ha1.S (prolyl 4-hydroxylase, alpha polypeptide 1 S homeolog)
- egln2.L (egl-9 family hypoxia-inducible factor 2 L homeolog)
- p3h1.L (prolyl 3-hydroxylase 1 L homeolog)

GO term: peptidyl-proline dioxygenase activity
Catalysis of the reaction: peptidyl L-proline + 2-oxoglutarate + O2 = peptidyl hydroxy-L-proline + succinate + CO2.
Identifier: GO:0031543
Parent terms: is a 2-oxoglutarate-dependent dioxygenase activity; is a catalytic activity, acting on a protein
Child terms with annotated genes: procollagen-proline dioxygenase activity (8); peptidyl-proline 3-dioxygenase activity (5); peptidyl-proline 4-dioxygenase activity (10)
